Organism: Homo sapiens
Source: TFLink, small- and large-scale evidence (part 2 of 5)

Targets, continued:
CTNS, CTPS1, CTPS2, CTR9, CTRB1, CTRB2, CTRC, CTRL, CTSA, CTSB, CTSC, CTSD, CTSE, CTSF, CTSH, CTSK, CTSL, CTSO, CTSS, CTSV, CTSW, CTSZ, CTTN, CTTNBP2, CTTNBP2NL,
CTU1, CTU2, CTXN1, CTXN2, CTXND1, CUEDC1, CUEDC2, CUL1, CUL2, CUL3, CUL4A, CUL4B, CUL5, CUL7, CUL9, CUTA, CUTC, CUX1, CUX2, CWC15, CWC22, CWC25, CWC27, CWF19L1, CWF19L2,
CWH43, CX3CL1, CX3CR1, CXADR, CXCL1, CXCL11, CXCL12, CXCL13, CXCL14, CXCL16, CXCL2, CXCL3, CXCL5, CXCL6, CXCL8, CXCR2, CXCR4, CXCR5, CXCR6, CXorf38, CXorf58, CXXC1, CXXC4, CXXC5, CYB561,
CYB561A3, CYB561D1, CYB561D2, CYB5A, CYB5B, CYB5D1, CYB5D2, CYB5R1, CYB5R2, CYB5R3, CYB5R4, CYB5R5, CYBA, CYBC1, CYBRD1, CYC1, CYCS, CYFIP1, CYFIP2, CYGB, CYLD, CYP11A1, CYP11B1, CYP11B2, CYP17A1,
CYP19A1, CYP1A1, CYP1A2, CYP1B1, CYP20A1, CYP21A2, CYP24A1, CYP26A1, CYP26B1, CYP26C1, CYP27A1, CYP27B1, CYP27C1, CYP2A7, CYP2C8, CYP2D7, CYP2E1, CYP2F1, CYP2J2, CYP2R1, CYP2S1, CYP2U1, CYP2W1, CYP39A1, CYP3A43,
CYP3A7, CYP46A1, CYP4A11, CYP4A22, CYP4B1, CYP4F11, CYP4F12, CYP4F2, CYP4F22, CYP4F3, CYP4F8, CYP4V2, CYP4X1, CYP4Z1, CYP51A1, CYP7B1, CYP8B1, CYREN, CYRIA, CYRIB, CYSRT1, CYSTM1, CYTH1, CYTH2, CYTH3,
CYTH4, CYTIP, CYTL1, CZIB, D2HGDH, DAAM1, DAAM2, DAB1, DAB2, DAB2IP, DACH1, DACT1, DACT3, DAD1, DAG1, DAGLA, DAGLB, DALRD3, DAND5, DAO, DAP, DAP3, DAPK1, DAPK2, DAPK3,
DAPL1, DAPP1, DARS1, DARS2, DAW1, DAXX, DAZAP1, DAZAP2, DAZL, DBF4, DBF4B, DBH, DBI, DBN1, DBNDD1, DBNDD2, DBNL, DBP, DBR1, DBT, DBX1, DBX2, DCAF1, DCAF10, DCAF11,
DCAF12, DCAF13, DCAF15, DCAF16, DCAF17, DCAF4, DCAF4L2, DCAF5, DCAF6, DCAF7, DCAF8, DCAKD, DCANP1, DCBLD1, DCBLD2, DCC, DCD, DCDC2, DCDC2B, DCDC2C, DCHS1, DCHS2, DCK, DCLK1, DCLK2,
DCLK3, DCLRE1A, DCLRE1B, DCLRE1C, DCN, DCP1A, DCP1B, DCP2, DCPH1, DCPS, DCST1, DCST2, DCSTAMP, DCT, DCTD, DCTN1, DCTN2, DCTN3, DCTN4, DCTN5, DCTN6, DCTPP1, DCUN1D1, DCUN1D2, DCUN1D3,
DCUN1D4, DCUN1D5, DCXR, DDA1, DDAH1, DDAH2, DDB1, DDB2, DDC, DDHD1, DDHD2, DDI1, DDI2, DDIAS, DDIT3, DDIT4, DDIT4L, DDN, DDO, DDOST, DDR1, DDR2, DDRGK1, DDX1, DDX10,
DDX11, DDX17, DDX18, DDX19A, DDX19B, DDX20, DDX21, DDX23, DDX24, DDX25, DDX27, DDX31, DDX39A, DDX39B, DDX3X, DDX4, DDX41, DDX42, DDX43, DDX46, DDX47, DDX49, DDX5, DDX50, DDX51,
DDX52, DDX53, DDX54, DDX55, DDX56, DDX59, DDX6, DDX60, DDX60L, DEAF1, DECR1, DECR2, DEDD, DEDD2, DEF6, DEF8, DEFA5, DEFA6, DEFB121, DEFB124, DEFB131B, DEFB132, DEFB134, DEFB135, DEFB136,
DEGS1, DEGS2, DEK, DELE1, DEMA1, DENND11, DENND1A, DENND1B, DENND1C, DENND2A, DENND2B, DENND2C, DENND2D, DENND3, DENND4A, DENND4B, DENND4C, DENND5A, DENND5B, DENND6A, DENND6B, DENR, DEPDC1, DEPDC1B, DEPDC4,
DEPDC5, DEPDC7, DEPP1, DEPTOR, DERA, DERL1, DERL2, DERL3, DERPC, DES, DESI1, DESI2, DET1, DEUP1, DEXI, DFFA, DFFB, DGAT1, DGAT2, DGCR2, DGCR6L, DGCR8, DGKA, DGKB, DGKD,
DGKE, DGKG, DGKH, DGKI, DGKK, DGKQ, DGKZ, DGLUCY, DGUOK, DHCR24, DHCR7, DHDDS, DHDH, DHFR, DHFR2, DHODH, DHPS, DHRS1, DHRS11, DHRS12, DHRS13, DHRS2, DHRS3, DHRS4, DHRS4L2,
DHRS7, DHRS7B, DHRS9, DHRSX, DHTKD1, DHX15, DHX16, DHX29, DHX30, DHX32, DHX33, DHX34, DHX35, DHX36, DHX37, DHX38, DHX40, DHX57, DHX58, DHX8, DHX9, DIABLO, DIAPH1, DIAPH2, DIAPH3,
DICER1, DIDO1, DIMT1, DIO1, DIO2, DIP2A, DIP2B, DIP2C, DIP2C-AS1, DIPK1A, DIPK1B, DIPK2A, DIPK2B, DIRAS1, DIRAS2, DIRAS3, DIS3, DIS3L, DIS3L2, DISC1, DISP1, DISP2, DISP3, DIXDC1, DKC1,
DKFZp313A047, DKFZp434P228, DKK1, DKK2, DKK3, DKKL1, DLAT, DLC1, DLD, DLEC1, DLEU1, DLEU7, DLG1, DLG2, DLG3, DLG4, DLG5, DLGAP1, DLGAP2, DLGAP3, DLGAP4, DLGAP5, DLK2, DLL1, DLL3,
DLL4, DLST, DLX1, DLX3, DLX4, DLX5, DLX6, DMAC2, DMAC2L, DMAP1, DMBT1, DMBX1, DMC1, DMD, DMGDH, DMKN, DMPK, DMRT1, DMRT2, DMRT3, DMRTA1, DMRTB1, DMRTC2, DMTF1, DMTN,
DMWD, DMXL1, DMXL2, DNA2, DNAAF1, DNAAF10, DNAAF11, DNAAF19, DNAAF2, DNAAF3, DNAAF4, DNAAF5, DNAAF6, DNAAF8, DNAAF9, DNAH1, DNAH10, DNAH11, DNAH12, DNAH14, DNAH17, DNAH2, DNAH3, DNAH5, DNAH6,
DNAH7, DNAH8, DNAH9, DNAI1, DNAI2, DNAI3, DNAI4, DNAI7, DNAJA1, DNAJA2, DNAJA3, DNAJA4, DNAJB1, DNAJB11, DNAJB12, DNAJB13, DNAJB14, DNAJB2, DNAJB4, DNAJB5, DNAJB6, DNAJB9, DNAJC1, DNAJC10, DNAJC11,
DNAJC12, DNAJC13, DNAJC14, DNAJC16, DNAJC17, DNAJC18, DNAJC19, DNAJC2, DNAJC21, DNAJC22, DNAJC24, DNAJC25, DNAJC25-GNG10, DNAJC27, DNAJC28, DNAJC3, DNAJC30, DNAJC4, DNAJC5, DNAJC5B, DNAJC5G, DNAJC6, DNAJC7, DNAJC8, DNAJC9,
DNAL1, DNAL4, DNALI1, DNASE1, DNASE1L1, DNASE1L2, DNASE1L3, DNASE2, DNASE2B, DND1, DNER, DNHD1, DNLZ, DNM1, DNM1L, DNM2, DNM3, DNMBP, DNMT1, DNMT3A, DNMT3B, DNMT3L, DNPEP, DNPH1, DNTT,
DNTTIP1, DNTTIP2, DOC2A, DOC2B, DOCK1, DOCK10, DOCK11, DOCK2, DOCK3, DOCK4, DOCK5, DOCK6, DOCK7, DOCK8, DOCK9, DOHH, DOK1, DOK3, DOK4, DOK5, DOK6, DOK7, DOLK, DOLPP1, DONSON,
DOP1A, DOP1B, DORIP1, DOT1L, DPAGT1, DPCD, DPEP1, DPEP2, DPEP3, DPF1, DPF2, DPF3, DPH1, DPH2, DPH3, DPH5, DPH6, DPH7, DPM1, DPM2, DPM3, DPP10, DPP3, DPP4, DPP6,
DPP7, DPP8, DPP9, DPPA2, DPPA4, DPPA5, DPT, DPY19L1, DPY19L2, DPY19L3, DPY19L4, DPY30, DPYD, DPYS, DPYSL2, DPYSL3, DPYSL4, DPYSL5, DQX1, DR1, DRAM1, DRAM2, DRAP1, DRAXIN, DRC1,
DRC10, DRC11, DRC11L, DRC12, DRC2, DRC3, DRC4, DRC5, DRC7, DRC8, DRC9, DRD1, DRD2, DRD3, DRG1, DRG2, DRGX, DRICH1, DROSHA, DSC2, DSC3, DSCAM, DSCAML1, DSCC1, DSCR4,
DSCR8, DSE, DSEL, DSG1, DSG2, DSN1, DSP, DST, DSTN, DSTYK, DTD1, DTD2, DTHD1, DTL, DTNA, DTNB, DTNBP1, DTWD1, DTWD2, DTX1, DTX2, DTX3, DTX3L, DTX4, DTYMK,
DUOX1, DUOX2, DUOXA1, DUOXA2, DUS1L, DUS2, DUS3L, DUS4L, DUSP1, DUSP10, DUSP11, DUSP12, DUSP13B, DUSP14, DUSP15, DUSP16, DUSP18, DUSP19, DUSP2, DUSP21, DUSP22, DUSP23, DUSP28, DUSP29, DUSP3,
DUSP4, DUSP5, DUSP6, DUSP7, DUSP8, DUSP9, DUT, DUX4, DUXB, DVL1, DVL2, DVL3, DXO, DYDC1, DYM, DYNC1H1, DYNC1I1, DYNC1I2, DYNC1LI1, DYNC1LI2, DYNC2H1, DYNC2I1, DYNC2I2, DYNC2LI1, DYNLL1,
DYNLL2, DYNLRB1, DYNLRB2, DYNLT1, DYNLT2, DYNLT2B, DYNLT3, DYNLT4, DYNLT5, DYRK1A, DYRK1B, DYRK2, DYRK3, DYRK4, DYSF, DZANK1, DZIP1, DZIP1L, DZIP3, E2F1, E2F2, E2F3, E2F4, E2F5, E2F6,
E2F7, E2F8, E4F1, EAF1, EAF2, EAPP, EARS2, EBAG9, EBF1, EBF2, EBF3, EBF4, EBI3, EBNA1BP2, EBP, EBPL, ECD, ECE1, ECE2, ECH1, ECHDC1, ECHDC2, ECHDC3, ECHS1, ECI1,
ECI2, ECM1, ECM2, ECPAS, ECRG4, ECSCR, ECSIT, ECT2, EDARADD, EDC3, EDC4, EDDM13, EDDM3B, EDEM1, EDEM2, EDEM3, EDF1, EDIL3, EDN1, EDN2, EDN3, EDNRA, EDNRB, EDRF1, EEA1,
EED, EEF1A1, EEF1A2, EEF1AKMT1, EEF1AKMT2, EEF1AKMT3, EEF1AKMT4, EEF1AKMT4-ECE2, EEF1B2, EEF1D, EEF1E1, EEF1E1-BLOC1S5, EEF1G, EEF2, EEF2K, EEF2KMT, EEFSEC, EEIG1, EEIG2, EEPD1, EFCAB10, EFCAB11, EFCAB12, EFCAB13, EFCAB14,
EFCAB3, EFCAB5, EFCAB6, EFCAB7, EFCAB8, EFCAB9, EFCC1, EFEMP1, EFEMP2, EFHB, EFHC1, EFHC2, EFHD1, EFHD2, EFL1, EFNA1, EFNA2, EFNA3, EFNA4, EFNA5, EFNB1, EFNB2, EFNB3, EFR3A, EFR3B,
EFS, EFTUD2, EGF, EGFL7, EGFL8, EGFLAM, EGFR, EGLN1, EGLN2, EGLN3, EGR1, EGR2, EGR4, EHBP1, EHBP1L1, EHD1, EHD2, EHD3, EHD4, EHF, EHHADH, EHMT1, EHMT2, EI24, EID1,
EID2, EID3, EIF1, EIF1AD, EIF1AX, EIF1B, EIF2A, EIF2AK1, EIF2AK2, EIF2AK3, EIF2AK4, EIF2B1, EIF2B2, EIF2B3, EIF2B4, EIF2B5, EIF2D, EIF2S1, EIF2S2, EIF2S3, EIF2S3B, EIF3A, EIF3B, EIF3D, EIF3E,
EIF3F, EIF3G, EIF3H, EIF3I, EIF3J, EIF3K, EIF3L, EIF3M, EIF4A1, EIF4A2, EIF4A3, EIF4B, EIF4E, EIF4E1B, EIF4E2, EIF4E3, EIF4EBP1, EIF4EBP2, EIF4EBP3, EIF4ENIF1, EIF4G1, EIF4G2, EIF4G3, EIF4H, EIF5,
EIF5A, EIF5A2, EIF5AL1, EIF5B, EIF6, EIPR1, ELAC1, ELAC2, ELANE, ELAPOR1, ELAPOR2, ELAVL1, ELAVL2, ELAVL3, ELAVL4, ELF1, ELF2, ELF3, ELF4, ELF5, ELFN1, ELFN2, ELK1, ELK3, ELK4,
ELL, ELL2, ELL3, ELMO1, ELMO2, ELMO3, ELMOD1, ELMOD2, ELMOD3, ELN, ELOA, ELOA2, ELOB, ELOC, ELOF1, ELOVL1, ELOVL2, ELOVL3, ELOVL4, ELOVL5, ELOVL6, ELOVL7, ELP1, ELP2, ELP3,
ELP4, ELP5, ELP6, ELSPBP1, EMB, EMC1, EMC10, EMC2, EMC3, EMC4, EMC6, EMC7, EMC8, EMC9, EMCN, EMD, EME1, EME2, EMG1, EMID1, EMILIN1, EMILIN3, EML1, EML2, EML3,
EML4, EML5, EML6, EMP1, EMP2, EMP3, EMSY, EMX1, EMX2, EN1, EN2, ENAH, ENAM, ENC1, ENDOD1, ENDOG, ENDOU, ENDOV, ENG, ENGASE, ENHO, ENKD1, ENKUR, ENO1, ENO3,
ENO4, ENOPH1, ENOSF1, ENOX1, ENOX2, ENPEP, ENPP1, ENPP2, ENPP3, ENPP4, ENPP5, ENPP6, ENPP7, ENSA, ENTPD1, ENTPD2, ENTPD3, ENTPD4, ENTPD5, ENTPD6, ENTPD7, ENTPD8, ENTR1, ENTREP1, ENTREP2,
ENTREP3, ENY2, EOGT, EOLA1, EOLA2, EOMES, EP300, EP400, EP400P1, EPAS1, EPB41, EPB41L1, EPB41L2, EPB41L3, EPB41L4A, EPB41L4B, EPB41L5, EPC1, EPC2, EPCAM, EPCIP, EPDR1, EPG5, EPGN, EPHA1,
EPHA10, EPHA2, EPHA3, EPHA4, EPHA5, EPHA6, EPHA7, EPHB1, EPHB2, EPHB3, EPHB4, EPHB6, EPHX1, EPHX2, EPM2A, EPM2AIP1, EPN1, EPN2, EPN3, EPO, EPOR, EPPK1, EPRS1, EPS15, EPS15L1,
EPS8, EPS8L1, EPS8L2, EPS8L3, EPSTI1, EQTN, ERAL1, ERAP1, ERAP2, ERAS, ERBB2, ERBB3, ERBB4, ERBIN, ERC1, ERC2, ERCC1, ERCC2, ERCC3, ERCC4, ERCC5, ERCC6, ERCC6L, ERCC6L2, ERCC8,
EREG, ERF, ERFE, ERFL, ERG, ERG28, ERGIC1, ERGIC2, ERGIC3, ERH, ERI1, ERI2, ERI3, ERICH1, ERICH4, ERICH5, ERICH6, ERICH6B, ERLEC1, ERLIN1, ERLIN2, ERLN, ERMAP, ERMARD, ERMN,
ERMP1, ERN1, ERN2, ERO1A, ERO1B, ERP27, ERP29, ERP44, ERRFI1, ERV3-1, ERVFRD-1, ERVK3-1, ERVMER34-1, ERVV-2, ERVW-1, ESAM, ESCO1, ESCO2, ESD, ESF1, ESM1, ESPL1, ESPN, ESPNL, ESR1,
ESR2, ESRP1, ESRP2, ESRRA, ESRRB, ESRRG, ESS2, ESYT1, ESYT2, ESYT3, ETAA1, ETF1, ETFA, ETFB, ETFBKMT, ETFDH, ETFRF1, ETHE1, ETNK1, ETNK2, ETNPPL, ETS1, ETS2, ETV1, ETV2,
ETV3, ETV4, ETV5, ETV6, ETV7, EVA1A, EVA1B, EVA1C, EVC, EVC2, EVI2B, EVI5, EVI5L, EVL, EVPL, EVPLL, EVX1, EWSR1, EXD1, EXD2, EXD3, EXO1, EXO5, EXOC1, EXOC1L,
EXOC2, EXOC3, EXOC3L1, EXOC3L2, EXOC3L4, EXOC4, EXOC5, EXOC6, EXOC6B, EXOC7, EXOC8, EXOG, EXOSC1, EXOSC10, EXOSC2, EXOSC3, EXOSC4, EXOSC5, EXOSC6, EXOSC7, EXOSC8, EXOSC9, EXPH5, EXT1, EXT2,
EXTL1, EXTL2, EXTL3, EYA1, EYA2, EYA3, EYA4, EYS, EZH1, EZH2, EZHIP, EZR, F11, F11R, F12, F13A1, F2, F2R, F2RL1, F3, F5, F7, F8, FA2H, FAABTP,
FAAH, FAAH2, FAAP100, FAAP20, FAAP24, FABP3, FABP4, FABP5, FABP6, FADD, FADS1, FADS2, FADS3, FADS6, FAF1, FAF2, FAH, FAHD1, FAHD2A, FAHD2B, FAIM, FAIM2, FAM107A, FAM107B, FAM110A,
FAM110B, FAM110C, FAM111A, FAM111B, FAM114A1, FAM114A2, FAM117A, FAM117B, FAM120A, FAM120A2P, FAM120AOS, FAM120B, FAM120C, FAM124A, FAM131A, FAM131B, FAM133B, FAM135A, FAM135B, FAM13A, FAM13B, FAM13C, FAM149A, FAM149B1, FAM151A,
FAM151B, FAM153A, FAM156A, FAM161A, FAM161B, FAM162A, FAM163A, FAM163B, FAM167A, FAM167B, FAM168A, FAM168B, FAM169A, FAM169BP, FAM171A1, FAM171A2, FAM171B, FAM174A, FAM174B, FAM174C, FAM177A1, FAM177B, FAM178B, FAM180A, FAM181A,
FAM182B, FAM184A, FAM184B, FAM185A, FAM186A, FAM186B, FAM187A, FAM193A, FAM193B, FAM194C, FAM199X, FAM204A, FAM209A, FAM209B, FAM20A, FAM20B, FAM20C, FAM216A, FAM217A, FAM217B, FAM218A, FAM219A, FAM219B, FAM220A, FAM221A,
FAM221B, FAM222A, FAM222B, FAM227A, FAM227B, FAM228A, FAM228B, FAM229A, FAM229B, FAM234A, FAM234B, FAM237A, FAM240C, FAM241A, FAM241B, FAM24B, FAM25A, FAM25C, FAM25G, FAM32A, FAM3A, FAM3B, FAM3C, FAM3D, FAM43A,
FAM43B, FAM47A, FAM47B, FAM47C, FAM47E, FAM50A, FAM50B, FAM53A, FAM53B, FAM53C, FAM76A, FAM76B, FAM78A, FAM78B, FAM81A, FAM81B, FAM86B1, FAM86B2, FAM86C1P, FAM89A, FAM89B, FAM8A1, FAM91A1, FAM9A, FAM9B,
FAM9C, FAN1, FANCA, FANCB, FANCC, FANCD2, FANCD2OS, FANCE, FANCF, FANCG, FANCI, FANCL, FANCM, FANK1, FAP, FAR1, FAR2, FARP1, FARP2, FARS2, FARSA, FARSB, FAS, FASLG, FASN,
FASTK, FASTKD1, FASTKD2, FASTKD3, FASTKD4, FASTKD5, FAT1, FAT2, FAT3, FAT4, FAU, FAXC, FAXDC2, FBF1, FBH1, FBL, FBLIM1, FBLL1, FBLN1, FBLN2, FBLN5, FBLN7, FBN1, FBN2, FBN3,
FBRS, FBRSL1, FBXL12, FBXL13, FBXL14, FBXL15, FBXL16, FBXL17, FBXL18, FBXL19, FBXL2, FBXL20, FBXL22, FBXL4, FBXL5, FBXL6, FBXL7, FBXL8, FBXL9P, FBXO10, FBXO11, FBXO15, FBXO16, FBXO17, FBXO2,
FBXO21, FBXO22, FBXO24, FBXO25, FBXO27, FBXO28, FBXO3, FBXO30, FBXO31, FBXO32, FBXO33, FBXO34, FBXO36, FBXO38, FBXO4, FBXO40, FBXO41, FBXO42, FBXO43, FBXO44, FBXO45, FBXO46, FBXO47, FBXO48, FBXO5,
FBXO6, FBXO7, FBXO8, FBXO9, FBXW10B, FBXW11, FBXW12, FBXW2, FBXW4, FBXW5, FBXW7, FBXW8, FBXW9, FCAMR, FCAR, FCER1G, FCF1, FCGR2A, FCGR3A, FCGR3B, FCGRT, FCHO1, FCHO2, FCHSD1, FCHSD2,
FCMR, FCN1, FCN2, FCN3, FCRL1, FCRL3, FCRL4, FCRL5, FCRL6, FCRLA, FCRLB, FCSK, FDFT1, FDPS, FDX1, FDX2, FDXACB1, FDXR, FECH, FEM1A, FEM1B, FEM1C, FEN1, FER, FER1L5,
FERD3L, FERMT1, FERMT2, FERMT3, FERRY3, FETUB, FEZ1, FEZ2, FEZF1, FEZF2, FFAR1, FFAR2, FFAR4, FGB, FGD1, FGD2, FGD3, FGD4, FGD5, FGD6, FGF1, FGF10, FGF11, FGF12, FGF13,
FGF14, FGF18, FGF19, FGF2, FGF20, FGF21, FGF22, FGF5, FGF8, FGF9, FGFBP2, FGFBP3, FGFR1, FGFR1OP2, FGFR2, FGFR3, FGFR4, FGFRL1, FGGY, FGL1, FGR, FH, FHAD1, FHDC1, FHIP1A,
FHIP1B, FHIP2A, FHIT, FHL1, FHL2, FHL3, FHOD1, FHOD3, FIBCD1, FIBP, FICD, FIG4, FIGLA, FIGN, FIGNL1, FILIP1L, FIP1L1, FIRRM, FIS1, FITM2, FIZ1, FJX1, FKBP10, FKBP11, FKBP14,
FKBP15, FKBP1A, FKBP1B, FKBP1C, FKBP2, FKBP3, FKBP4, FKBP5, FKBP6, FKBP7, FKBP8, FKBP9, FKBPL, FKRP, FKSG49, FKSG54, FKSG59, FKTN, FLACC1, FLAD1, FLCN, FLI1, FLII, FLNA, FLNB,
FLNC, FLOT1, FLOT2, FLRT1, FLRT2, FLRT3, FLT1, FLT3, FLT3LG, FLT4, FLVCR1, FLVCR2, FLYWCH1, FLYWCH2, FMC1, FMN1, FMN2, FMNL1, FMNL2, FMNL3, FMO1, FMO4, FMO5, FMOD, FMR1,
FN1, FN3K, FN3KRP, FNBP1, FNBP1L, FNBP4, FNDC1, FNDC11, FNDC3A, FNDC3B, FNDC4, FNDC5, FNIP1, FNIP2, FNTA, FNTB, FOCAD, FOLH1, FOLR1, FOLR2, FOLR3, FOS, FOSB, FOSL1, FOSL2,
FOXA1, FOXA2, FOXA3, FOXB1, FOXB2, FOXC1, FOXC2, FOXD1, FOXD3, FOXD4, FOXF1, FOXF2, FOXG1, FOXH1, FOXI1, FOXI2, FOXI3, FOXJ1, FOXJ3, FOXK1, FOXK2, FOXL1, FOXL2, FOXL2NB, FOXL3,
FOXM1, FOXN1, FOXN2, FOXN3, FOXN4, FOXO1, FOXO3, FOXO4, FOXO6, FOXP1, FOXP2, FOXP3, FOXP4, FOXQ1, FOXR1, FOXRED1, FOXRED2, FPGS, FPGT, FPR1, FRA10AC1, FRAS1, FRAT1, FRAT2, FREM1,
FREM2, FREM3, FREY1, FRG1, FRG2C, FRK, FRMD1, FRMD3, FRMD4A, FRMD4B, FRMD5, FRMD6, FRMD7, FRMD8, FRMPD1, FRMPD2, FRMPD4, FRRS1, FRRS1L, FRS2, FRS3, FRY, FRYL, FRZB, FSAF1,
FSBP, FSCN1, FSCN2, FSCN3, FSD1, FSD1L, FSIP1, FSIP2, FST, FSTL1, FSTL3, FSTL4, FSTL5, FTCD, FTCDNL1, FTH1, FTL, FTMT, FTO, FTSJ1, FTSJ3, FUBP1, FUBP3, FUCA1, FUCA2,
FUNDC1, FUNDC2, FUOM, FURIN, FUS, FUT1, FUT2, FUT3, FUT4, FUT5, FUT6, FUT8, FUT9, FUZ, FXN, FXR1, FXR2, FXYD1, FXYD2, FXYD3, FXYD4, FXYD5, FXYD6, FXYD7, FYB2,
FYCO1, FYN, FYRD1, FYTTD1, FZD1, FZD10, FZD2, FZD3, FZD4, FZD5, FZD6, FZD7, FZD8, FZD9, FZR1, G0S2, G2E3, G3BP1, G3BP2, G6PC3, G6PD, GAA, GAB1, GAB2, GAB3,
GAB4, GABARAP, GABARAPL1, GABARAPL2, GABBR1, GABBR2, GABPA, GABPB1, GABPB2, GABRA1, GABRA2, GABRA3, GABRA4, GABRA5, GABRA6, GABRB1, GABRB2, GABRB3, GABRE, GABRG1, GABRG3, GABRP, GABRQ, GAD1, GAD2,
GADD45A, GADD45B, GADD45G, GADD45GIP1, GADL1, GAGE10, GAGE13, GAK, GAL, GAL3ST1, GAL3ST3, GAL3ST4, GALC, GALE, GALK1, GALK2, GALM, GALNS, GALNT1, GALNT10, GALNT11, GALNT12, GALNT14, GALNT15, GALNT16,
GALNT17, GALNT18, GALNT2, GALNT3, GALNT4, GALNT6, GALNT7, GALNT8, GALNT9, GALNTL5, GALNTL6, GALR1, GALR2, GALT, GAMT, GAN, GANAB, GANC, GAPDH, GAPVD1, GAR1, GAREM1, GAREM2, GARIN1B, GARIN2,
GARIN5A, GARIN6, GARNL3, GARRE1, GARS1, GART, GAS2, GAS2L1, GAS2L2, GAS2L3, GAS6, GAS7, GASK1A, GASK1B, GATA1, GATA2, GATA3, GATA4, GATA5, GATA6, GATAD1, GATAD2A, GATAD2B, GATB, GATC,
GATD1, GATD3B, GATM, GBA1, GBA2, GBE1, GBF1, GBGT1, GBP1, GBP2, GBP3, GBP4, GBP5, GBX1, GBX2, GC, GCA, GCAT, GCC1, GCC2, GCDH, GCFC2, GCGR, GCH1, GCHFR,
GCK, GCKR, GCLC, GCLM, GCM1, GCM2, GCN1, GCNT1, GCNT2, GCNT3, GCSAM, GCSAML, GCSH, GDA, GDAP1, GDAP1L1, GDAP2, GDE1, GDF1, GDF10, GDF11, GDF15, GDF2, GDF5, GDF6,
GDF7, GDF9, GDI1, GDI2, GDNF, GDPD1, GDPD2, GDPD4, GDPD5, GDPGP1, GEM, GEMIN2, GEMIN4, GEMIN5, GEMIN6, GEMIN7, GEMIN8, GEN1, GET1, GET3, GET4, GFAP, GFER, GFI1, GFI1B,
GFM1, GFM2, GFOD1, GFOD2, GFPT1, GFPT2, GFRA1, GFRA2, GFRA3, GFRA4, GFUS, GFY, GGA1, GGA2, GGA3, GGACT, GGCT, GGCX, GGH, GGN, GGNBP2, GGPS1, GGT1, GGT5, GGT6,
GGT7, GGTLC1, GGTLC2, GH1, GH2, GHDC, GHITM, GHR, GHRH, GHRHR, GHRL, GHSR, GID4, GID8, GIGYF1, GIGYF2, GIMAP1, GIMAP1-GIMAP5, GIMAP2, GIMAP5, GIMAP6, GIMAP7, GIN1, GINM1, GINS1,
GINS2, GINS3, GINS4, GIPC1, GIPC2, GIPC3, GIPR, GIT1, GIT2, GJA3, GJA4, GJA5, GJB2, GJB3, GJB4, GJB5, GJB6, GJB7, GJC1, GJC2, GJC3, GJD2, GJD3, GJE1, GK,
GK2, GK3, GK5, GKAP1, GLA, GLB1, GLB1L, GLB1L2, GLB1L3, GLCCI1, GLCE, GLDC, GLDN, GLE1, GLG1, GLI1, GLI2, GLI3, GLI4, GLIPR1, GLIPR1L1, GLIPR1L2, GLIPR2, GLIS1, GLIS2,
GLIS3, GLMN, GLMP, GLO1, GLOD4, GLOD5, GLP1R, GLP2R, GLRA1, GLRA2, GLRA3, GLRB, GLRX, GLRX2, GLRX3, GLRX5, GLS, GLS2, GLT1D1, GLT8D1, GLT8D2, GLTP, GLTPD2, GLUD1, GLUL,
GLYATL1, GLYATL3, GLYCTK, GLYR1, GM2A, GMCL1, GMDS, GMEB1, GMEB2, GMFB, GMFG, GMIP, GML, GMNC, GMNN, GMPPA, GMPPB, GMPR, GMPR2, GMPS, GNA11, GNA12, GNA13, GNA14, GNA15,
GNAI1, GNAI2, GNAI3, GNAL, GNAO1, GNAQ, GNAS, GNAT2, GNAZ, GNB1, GNB1L, GNB2, GNB3, GNB4, GNB5, GNE, GNG11, GNG12, GNG13, GNG2, GNG3, GNG4, GNG5, GNG7, GNG8,
GNGT1, GNGT2, GNL1, GNL2, GNL3, GNL3L, GNLY, GNMT, GNPAT, GNPDA1, GNPDA2, GNPNAT1, GNPTAB, GNPTG, GNRH2, GNS, GOLGA1, GOLGA2, GOLGA3, GOLGA4, GOLGA5, GOLGA6A, GOLGA6L2, GOLGA7, GOLGA7B,
GOLGA8A, GOLGA8B, GOLGB1, GOLIM4, GOLM1, GOLM2, GOLPH3, GOLPH3L, GOLT1A, GOLT1B, GON4L, GON7, GOPC, GORAB, GORASP1, GORASP2, GOSR1, GOSR2, GOT1, GOT1L1, GOT2, GP2, GP6, GPA33, GPAA1,
GPALPP1, GPAM, GPANK1, GPAT3, GPAT4, GPATCH1, GPATCH11, GPATCH2, GPATCH2L, GPATCH3, GPATCH4, GPATCH8, GPBAR1, GPBP1, GPBP1L1, GPC1, GPC2, GPC3, GPC4, GPC6, GPCPD1, GPD1, GPD1L, GPD2, GPER1,
GPHA2, GPHB5, GPHN, GPHRA, GPHRB, GPI, GPIHBP1, GPKOW, GPLD1, GPM6A, GPM6B, GPN1, GPN2, GPN3, GPNMB, GPR101, GPR107, GPR108, GPR12, GPR132, GPR137, GPR137B, GPR137C, GPR141, GPR143,
GPR146, GPR150, GPR153, GPR155, GPR156, GPR157, GPR158, GPR15LG, GPR160, GPR161, GPR162, GPR17, GPR176, GPR18, GPR180, GPR19, GPR20, GPR21, GPR22, GPR25, GPR26, GPR27, GPR3, GPR33, GPR35,
GPR37, GPR37L1, GPR39, GPR4, GPR45, GPR6, GPR62, GPR63, GPR68, GPR75, GPR78, GPR83, GPR85, GPR87, GPR88, GPRASP3, GPRC5A, GPRC5B, GPRC5C, GPRIN1, GPRIN2, GPRIN3, GPS1, GPS2, GPSM1,
GPSM2, GPSM3, GPT, GPT2, GPX2, GPX3, GPX4, GPX6, GPX7, GPX8, GRAMD1A, GRAMD1B, GRAMD1C, GRAMD2A, GRAMD2B, GRAMD4, GRAP2, GRB10, GRB14, GRB2, GRB7, GREB1, GREB1L, GREM1, GREM2,
GRHL1, GRHL2, GRHL3, GRHPR, GRIA1, GRIA2, GRIA3, GRIA4, GRID1, GRID2, GRID2IP, GRIFIN, GRIK1, GRIK3, GRIK4, GRIK5, GRIN1, GRIN2A, GRIN2B, GRIN2C, GRIN2D, GRIN3A, GRIN3B, GRINA, GRIP1,
GRIP2, GRIPAP1, GRK1, GRK2, GRK3, GRK4, GRK5, GRK6, GRK7, GRM1, GRM2, GRM3, GRM4, GRM5, GRM6, GRM7, GRM8, GRN, GRP, GRPEL1, GRPEL2, GRSF1, GRTP1, GRWD1, GSAP,
GSC, GSDMA, GSDMB, GSDMC, GSDMD, GSDME, GSE1, GSG1L, GSG1L2, GSK3A, GSK3B, GSKIP, GSN, GSPT1, GSR, GSS, GSTA4, GSTA5, GSTCD, GSTK1, GSTM2, GSTM3, GSTM4, GSTM5, GSTO1,
GSTO2, GSTP1, GSTZ1, GSX1, GSX2, GTF2A1, GTF2A1L, GTF2A2, GTF2B, GTF2E1, GTF2E2, GTF2F1, GTF2F2, GTF2H1, GTF2H2C, GTF2H3, GTF2H4, GTF2H5, GTF2I, GTF2IRD1, GTF2IRD2B, GTF3A, GTF3C1, GTF3C2, GTF3C3,
GTF3C4, GTF3C5, GTF3C6, GTPBP1, GTPBP10, GTPBP2, GTPBP3, GTPBP4, GTPBP6, GTPBP8, GTSE1, GTSF1, GUCA1A, GUCA1B, GUCA2A, GUCA2B, GUCD1, GUCY1A1, GUCY1A2, GUCY2D, GUF1, GUK1, GULP1, GUSB, GVQW3,
GXYLT1, GXYLT2, GYG1, GYG2, GYS1, GZF1, GZMB, H1-0, H1-1, H1-10, H1-2, H1-3, H1-4, H1-5, H1-6, H1-7, H1-8, H2AC1, H2AC11, H2AC12, H2AC14, H2AC20, H2AC21, H2AC25, H2AC4,
H2AC6, H2AC7, H2AJ, H2AX, H2AZ1, H2AZ2, H2BC1, H2BC11, H2BC12, H2BC13, H2BC14, H2BC15, H2BC17, H2BC18, H2BC21, H2BC26, H2BC3, H2BC4, H2BC5, H2BC9, H2BW2, H3-3A, H3-4, H3-5, H3C1,
H3C15, H4C1, H4C7, H6PD, HAAO, HABP2, HABP4, HACD1, HACD2, HACD3, HACD4, HACE1, HACL1, HACL2, HADH, HADHA, HADHB, HAGH, HAGHL, HAL, HAMP, HAND1, HAND2, HAO2, HAP1,
HAPLN1, HAPLN2, HAPLN4, HAPSTR1, HARBI1, HARS1, HARS2, HAS1, HAS2, HAS3, HASPIN, HAT1, HAUS1, HAUS2, HAUS3, HAUS4, HAUS5, HAUS6, HAUS7, HAUS8, HAVCR1, HAVCR2, HAX1, HBA1, HBD,
HBE1, HBEGF, HBG2, HBM, HBP1, HBS1L, HBZ, HCAR1, HCAR3, HCCS, HCFC1, HCFC1R1, HCFC2, HCK, HCLS1, HCN1, HCN2, HCN3, HCRT, HCRTR1, HDAC1, HDAC10, HDAC11, HDAC2, HDAC3,
HDAC4, HDAC5, HDAC6, HDAC7, HDAC9, HDC, HDDC2, HDDC3, HDGF, HDGFL1, HDGFL2, HDGFL3, HDHD2, HDHD3, HDHD5, HDIP1, HDLBP, HDX, HEATR1, HEATR3, HEATR4, HEATR5A, HEATR5B, HEATR6, HEBP1,
HEBP2, HECA, HECTD1, HECTD2, HECTD3, HECTD4, HECW1, HECW2, HEG1, HELB, HELLS, HELQ, HELT, HELZ, HELZ2, HEMGN, HEMK1, HEMK2, HENMT1, HEPACAM, HEPH, HEPHL1, HERC1, HERC2, HERC3,
HERC4, HERC5, HERC6, HERPUD1, HERPUD2, HES1, HES2, HES3, HES4, HES5, HES6, HESX1, HEXA, HEXB, HEXD, HEXIM1, HEXIM2, HEY1, HEY2, HFE, HGD, HGF, HGFAC, HGH1, HGS,
HGSNAT, HHAT, HHATL, HHEX, HHIP, HHIPL1, HHIPL2, HIBADH, HIBCH, HIC1, HID1, HIF1A, HIF1AN, HIF3A, HIGD1A, HIGD1C, HIGD2A, HIGD2B, HIKESHI, HILPDA, HINFP, HINT1, HINT2, HINT3, HIP1,
HIP1R, HIPK1, HIPK2, HIPK3, HIRA, HIRIP3, HIVEP1, HIVEP2, HIVEP3, HJURP, HJV, HK1, HK2, HK3, HKDC1, HLA-A, HLA-B, HLA-C, HLA-DMA, HLA-DMB, HLA-DOA, HLA-DOB, HLA-DPA1, HLA-DPB1, HLA-DQA1,
HLA-DQB2, HLA-DRA, HLA-DRB1, HLA-F, HLCS, HLF, HLTF, HLX, HM13, HMBOX1, HMBS, HMCES, HMCN1, HMCN2, HMG20A, HMG20B, HMGA1, HMGA2, HMGB1, HMGB2, HMGB3, HMGCL, HMGCLL1, HMGCR, HMGCS1,
HMGCS2, HMGN1, HMGN2, HMGN3, HMGN4, HMGN5, HMGXB3, HMGXB4, HMHB1, HMMR, HMOX1, HMOX2, HMSD, HMX3, HNF1A, HNF1B, HNF4A, HNF4G, HNMT, HNRNPA0, HNRNPA1, HNRNPA2B1, HNRNPA3, HNRNPAB, HNRNPC,
HNRNPD, HNRNPDL, HNRNPF, HNRNPH1, HNRNPH2, HNRNPH3, HNRNPK, HNRNPL, HNRNPLL, HNRNPM, HNRNPR, HNRNPU, HNRNPUL1, HNRNPUL2, HNRNPUL2-BSCL2, HOATZ, HOGA1, HOMER1, HOMER2, HOMER3, HOMEZ, HOOK1, HOOK2, HOOK3, HOPX,
HORMAD1, HORMAD2, HOXA1, HOXA10, HOXA11, HOXA13, HOXA2, HOXA3, HOXA4, HOXA5, HOXA6, HOXA7, HOXA9, HOXB1, HOXB13, HOXB2, HOXB3, HOXB4, HOXB5, HOXB6, HOXB7, HOXB9, HOXC10, HOXC12, HOXC13,
HOXC4, HOXC6, HOXC8, HOXC9, HOXD1, HOXD10, HOXD11, HOXD12, HOXD13, HOXD3, HOXD4, HOXD8, HP1BP3, HPCA, HPCAL1, HPCAL4, HPD, HPF1, HPGD, HPGDS, HPN, HPRT1, HPS1, HPS3, HPS4,
HPS5, HPS6, HPSE, HPSE2, HPX, HR, HRAS, HRC, HRCT1, HRG, HRH1, HRH2, HRH3, HRK, HROB, HS1BP3, HS2ST1, HS3ST1, HS3ST3B1, HS3ST4, HS3ST5, HS3ST6, HS6ST1, HS6ST3, HSBP1,
HSBP1L1, HSCB, HSD11B1, HSD11B1L, HSD11B2, HSD17B1, HSD17B10, HSD17B11, HSD17B12, HSD17B14, HSD17B2, HSD17B4, HSD17B6, HSD17B7, HSD17B8, HSD3B7, HSDL1, HSDL2, HSF1, HSF2, HSF2BP, HSF4, HSF5, HSH2D, HSP90AA1,
HSP90AB1, HSP90B1, HSPA12A, HSPA12B, HSPA13, HSPA14, HSPA1A, HSPA1B, HSPA1L, HSPA2, HSPA4, HSPA4L, HSPA5, HSPA6, HSPA8, HSPA9, HSPB1, HSPB2, HSPB2-C11orf52, HSPB3, HSPB6, HSPB8, HSPB9, HSPBAP1, HSPBP1,
HSPD1, HSPE1, HSPE1-MOB4, HSPG2, HSPH1, HTATIP2, HTATSF1, HTD2, HTR1A, HTR1D, HTR1E, HTR2A, HTR2C, HTR3A, HTR3C, HTR3D, HTR3E, HTR4, HTR5A, HTR6, HTR7, HTRA1, HTRA2, HTRA3, HTRA4,
HTT, HUNK, HUS1, HUS1B, HUWE1, HVCN1, HYAL1, HYAL2, HYAL3, HYAL4, HYCC1, HYCC2, HYDIN, HYI, HYKK, HYLS1, HYOU1, HYPK, IAH1, IARS1, IARS2, IBA57, IBTK, ICA1, ICA1L,
ICAM3, ICAM4, ICAM5, ICE1, ICE2, ICMT, ID1, ID2, ID3, ID4, IDE, IDH1, IDH2, IDH3A, IDH3B, IDH3G, IDI1, IDI2, IDO1, IDO2, IDS, IDUA, IER2, IER3, IER3IP1,
IER5, IER5L, IFFO1, IFFO2, IFI16, IFI27, IFI27L1, IFI27L2, IFI30, IFI35, IFI44, IFI44L, IFI6, IFIH1, IFIT1, IFIT2, IFIT3, IFIT5, IFITM1, IFITM10, IFITM2, IFITM3, IFNA1, IFNAR1, IFNB1,
IFNGR1, IFNGR2, IFNL3, IFNLR1, IFRD1, IFRD2, IFT122, IFT140, IFT172, IFT20, IFT22, IFT25, IFT27, IFT38, IFT43, IFT46, IFT52, IFT54, IFT56, IFT57, IFT70A, IFT70B, IFT74, IFT80, IFT81,
IFT88, IFTAP, IGBP1, IGDCC3, IGDCC4, IGF1, IGF1R, IGF2, IGF2BP1, IGF2BP2, IGF2BP3, IGF2R, IGFALS, IGFBP1, IGFBP2, IGFBP3, IGFBP4, IGFBP5, IGFBP6, IGFBP7, IGFBPL1, IGFL2, IGFL4, IGFLR1, IGFN1,
IGHA2, IGHD, IGHD3-10, IGHD3-3, IGHD3-9, IGHD3OR15-3B, IGHD5-12, IGHD6-19, IGHE, IGHG1, IGHG2, IGHJ1, IGHJ2, IGHJ3, IGHJ6, IGHM, IGHMBP2, IGHV1-18, IGHV1-2, IGHV1-24, IGHV1-3, IGHV1-58, IGHV1OR21-1, IGHV2-26, IGHV2-5,
IGHV3-16, IGHV3-23, IGHV3-35, IGHV3-73, IGHV3OR15-7, IGHV4-39, IGHV5-51, IGKC, IGKV1OR2-108, IGKV2D-40, IGKV6D-41, IGLL1, IGLV1-36, IGLV1-40, IGLV1-44, IGLV1-47, IGLV1-51, IGLV11-55, IGLV2-18, IGLV2-33, IGLV2-8, IGLV3-1, IGLV3-21, IGLV3-22, IGLV4-60,
IGLV7-46, IGLV9-49, IGSF1, IGSF10, IGSF11, IGSF21, IGSF22, IGSF23, IGSF3, IGSF5, IGSF8, IGSF9, IGSF9B, IHH, IHO1, IK, IKBIP, IKBKB, IKBKE, IKBKG, IKZF1, IKZF2, IKZF3, IKZF4, IKZF5,
IL10, IL10RA, IL10RB, IL11RA, IL12A, IL12B, IL12RB1, IL12RB2, IL13, IL13RA1, IL15, IL15RA, IL16, IL17B, IL17C, IL17D, IL17RA, IL17RB, IL17RC, IL17RD, IL17RE, IL17REL, IL18, IL18BP, IL18R1,
IL19, IL1R1, IL1R2, IL1RAP, IL1RAPL2, IL1RN, IL20, IL20RA, IL20RB, IL21R, IL22, IL22RA1, IL23A, IL24, IL25, IL27, IL27RA, IL2RA, IL2RB, IL3, IL31RA, IL32, IL34, IL36R, IL36RN,
IL37, IL38, IL3RA, IL40, IL4I1, IL4R, IL5, IL5RA, IL6, IL6R, IL6ST, IL7, IL7R, IL9, IL9R, ILDR1, ILDR2, ILF2, ILF3, ILK, ILKAP, ILRUN, IMMP1L, IMMP2L, IMMT,
IMP3, IMP4, IMPA1, IMPA2, IMPACT, IMPDH1, IMPDH2, IMPG1, INAFM1, INAFM2, INAVA, INCA1, INCENP, INF2, ING1, ING2, ING3, ING4, ING5, INHA, INHBA, INHBB, INHBE, INIP, INKA1,
INKA2, INMT, INMT-MINDY4, INO80, INO80B, INO80B-WBP1, INO80C, INO80D, INO80E, INPP1, INPP4A, INPP4B, INPP5A, INPP5B, INPP5D, INPP5E, INPP5F, INPP5J, INPP5K, INPPL1, INS, INS-IGF2, INSC, INSIG1, INSIG2,
INSL4, INSL6, INSM2, INSR, INSRR, INSYN1, INSYN2A, INSYN2B, INTS1, INTS10, INTS11, INTS12, INTS13, INTS14, INTS15, INTS2, INTS3, INTS4, INTS5, INTS6, INTS7, INTS8, INTS9, INTU, INVS,
IP6K1, IP6K2, IP6K3, IPMK, IPO11, IPO13, IPO4, IPO5, IPO7, IPO8, IPO9, IPPK, IQANK1, IQCB1, IQCC, IQCE, IQCF1, IQCF3, IQCF5, IQCH, IQCJ, IQCJ-SCHIP1, IQCK, IQCN, IQGAP1

Transcription factor: PGR (progesterone receptor)
